Organism: Brugia malayi
Source: WormBase anatomy annotations

Genes expressed here (1):
- Bma-dpy-18.2 (Uncharacterized protein): WBPaper00005678

Structure: anterior hypodermis
cylindrical hypodermal syncytium in the head, including hyp1-hyp6
Identifier: WBbt:0005373
Parent terms: is a hypodermis
Child terms with annotated genes: hyp6 (1); hyp5 (1); hyp4 (1)
